NEUROG3 (neurogenin 3)
Homo sapiens, ChEA3 tissue library, urinary

Content: genes co-expressed with the factor in samples of this tissue

Co-expressed genes (300):
PPY2P, RP1-127L4.10, PRELID3BP1, RP11-548K12.9, CLDN18, PHGR1, AP1B1P1, RP11-548K12.13, STPG1, RP11-1030E3.2, CA5AP1, RP11-710E1.1, CTB-113I20.1, FOXN4, SNAP91, PRSS56, PLA2G4E, NCAPD2P1, NEURL1, PSCA, RP11-630D6.1, DUX4L45, IGHVII-78-1, SIGLEC28P, STC2,
H1-0, TRBV6-9, IFNL1, ABCD3, MAGEC1, INA, ADIRF, TAC3, RLN1, LCE1F, OR10H5, OR6B2, MAGEA9, CH17-60O17.6, RALBP1, DGAT2, ISG15, IGHV3-32, SLC7A5, SIRPB3P, HSD17B11, RP4-673D20.4, CXCL11, GALNT12, LHX3,
CTD-2008P7.6, RPS17P11, AC124944.4, CRH, AC005042.3, MCCC1, CX3CR1, BNIP3P2, PSD2, MYO1H, IFNL2, IZUMO1R, ZNHIT6, TRBV23OR9-2, PPY, GPT2, IGHV3-33-2, OR1M1, H3P41, AL008723.1, DUX4L46, KRT81, IGHV3-79, SCD, SLC38A4,
HLA-A, ACSL5, RBM22P3, SNCG, WASF5P, MMRN2, HMGCS2, AGGF1P4, RP11-26H16.4, CTD-2526A2.5, FRRS1, SLC9A4, ACSM6, SLC9A2, U66059.29, TBC1D3, RP11-402P6.2, RP11-807H22.6, RP11-480G7.3, ALCAM, KRT18P55, TRIM26, KLK9, OR7E11P, TRBV5-7,
SALL4P5, CTD-2008P7.7, KLK5, FNDC11, BCAP31P1, SURF6P1, ESRP2, PRELID3B, TPBGL, CYP4F24P, CXXC1, GRHL3, ELOCP24, SATL1, CMPK2, TMEM134, LAMP3, GTF2F2P2, TACSTD2, IFIT3, UCP2, ZNF733P, RP3-407E4.4, COX7B2, HRH3,
DUX4L32, SIRPB2, CTD-2526A2.6, ALDH5A1, IFNA2, OR2W5, TMEM247, IFI27, RP11-362M19.1, NPSR1, FRG2IP, HERC6, PWWP2B, RP11-613E4.4, ATE1, CTC-518B2.8, KLK6, AC007274.5, GAB2, XXBAC-BPG248L24.10, DNASE2, SYTL5, CLUHP8, OR7E121P, GRK1,
ZNF861P, ARL14EPL, KRT18P3, UNC5A, NDUFB10P1, RP11-350D23.4, EEF1A2, SLC6A9, DERL3, C6orf62, TRBV6-8, RP11-515E23.1, AC006987.6, SLC15A5, HLA-C, SECTM1, C10orf120, MBD1, PTCHD1, RARRES2P7, IGHG4, MX1, OR7C2, CIR1P3, BSNDP2,
RP4-576H24.5, CXorf49, CXorf49B, OR2B6, C19orf38, MAG, RP11-358N4.3, AC226119.4, ANKRD54P1, LCE1B, MC5R, PROKR1, SRMS, CTD-2008P7.5, CYP4F36P, GRK2, IFNL3, PPP1R26P5, SIGLEC7, RPL7P2, RP11-1267H10.1, RP1-34B20.4, GS1-600G8.4, NMB, PLS1,
RFPL2, TRPC6P1, PSMB10, CTB-14A14.1, RP5-1052M9.1, RP11-328L11.1, IFNA12P, RP11-217F16.1, SNTG1, HMGB1P22, SLC3A2, RP11-140C18.2, RP11-498M14.2, RP11-563H6.1, SHISA5, RP11-174N3.4, IFI6, PDYN, SIT1, RP11-67P15.1, TPSB2, PADI6, RP11-36C20.1, RPL35AP4, RP5-1174J21.1,
EIF1P3, CDRT15P10, GMFG, C1QA, RP11-24C14.1, RPL34P34, MYH14, MTND6P3, BMP8B, RP11-393M18.5, RP11-655G22.2, HCST, DRGX, GAB4, AC008065.1, TRAC, TRIM14, CLUHP11, RP11-618M23.1, XCL2, MTND4LP1, RP11-140K17.2, BPIFB3, RP11-234N17.1, SIRPG,
HLA-DRB3, TP53TG3GP, USP18, CALHM6, RP11-795A2.2, RPL30P7, ARL2BPP6, UPK1B, MTCO2P2, MTND4P13, RP11-548K12.4, MTND4P24, OR7E116P, CCDC71, TIMM8BP2, SPCS1, WARS1, EOMES, CD37, KRTCAP2, AARS1, RARRES2P2, RP11-149F8.4, CTD-2197M16.1, PEX39,
LCE1C, CTD-2528L19.3, SLC9A1, IGFLR1, ZNF79, GZMA, RPL32P14, CRTAM, RP11-642E20.2, ACKR1, CYCSP45, AC008759.1, PPIAL4E, CHEK2P2, IFNG, ARHGAP23P1, RPS20P14, RP11-548K12.8, CORO1B, IMP3, KRT8P26, H2AJ, OFD1P1Y, IGLC7, ROBO2P1
